Brugada syndrome 2
Xenopus laevis, Alliance of Genome Resources disease annotations

A Brugada syndrome that has material basis in heterozygous mutation in the GPD1L gene on chromosome 3p22.

Identifier: DOID:0110219
Synonyms: BRGDA2; GPD1L-RELATED CONDITION
Parent terms: is a Brugada syndrome
Evidence codes: IEA electronic annotation

Associated genes (1):
- gpd1l.L (glycerol-3-phosphate dehydrogenase 1 like L homeolog): implicated via orthology, IEA based on GPD1L (Hsa)
